Macrophage-dendritic cell progenitor cell, Fetal liver
Mus musculus, CellMarker 2.0

Papers: Comparative analysis of cell lineage differentiation during hepatogenesis in humans and mice at the single-cell transcriptome level. Cell research 2020 (PMID 32690901)
Tissue: Fetal liver
Condition: normal

Marker genes (2):
- Csf1r (colony stimulating factor 1 receptor): experiment (PMID 32690901)
- Ccr2 (C-C motif chemokine receptor 2): experiment (PMID 32690901)
